Organism: Mus musculus
Source: MSigDB 2026.2.Mm, GO biological process

Members (81):
Abl1, Akap6, Ank2, Aplnr, Atg5, Bax, Bdkrb1, Cacna1c, Calm1, Calm2, Calm3, Calml3, Camk2d, Capn3, Casq1, Casq2, Cd19, Cemip, Chd7, Clec4b1, Coro1a, Cx3cl1, Cxcl10, Cxcl9, Cxcr3,
Cyba, Dhrs7c, Diaph1, Dmd, Drd1, Ednra, F2, F2r, F2rl3, Fcrl5, Fkbp1a, Fkbp1b, Gper1, Gpr39, Gstm7, Gsto1, Hrc, Il13, Itgb3, Jph3, Jsrp1, Kcnk16, Lhcgr, Lime1, Lyn,
Mettl21c, Ms4a2, Ngf, Nol3, Npsr1, Ntsr1, P2ry6, Pde4d, Pdpk1, Pkd2, Plcg1, Pln, Prkce, Prkd1, Ptgdr2, Ptk2b, Ptpn6, Ryr2, Selenon, Slc8a1, Snca, Sri, Tgfb1, Tgfb2, Thy1,
Tmem38a, Tmem38b, Trdn, Trpc1, Ubash3b, Xcl1

Gene list: GOBP_REGULATION_OF_RELEASE_OF_SEQUESTERED_CALCIUM_ION_INTO_CYTOSOL
regulation of release of sequestered calcium ion into cytosol
Exact source: GO:0051279
